Organism: Homo sapiens
Source: Rat Genome Database disease ontology annotations
Evidence codes: EXP inferred from experiment; IAGP association of genotype and phenotype

Genes annotated directly (1):
- BMP4 (bone morphogenetic protein 4): EXP from CTD; IAGP from ClinVar; IAGP from OMIM; 6 more

Disease: syndromic microphthalmia 6
A syndromic microphthalmia characterized by clinical anophthalmia or microphthalmia, retinal dystrophy, and/or myopia, associated in some cases with cerebral anomalies that has material basis in heterozygous mutation in the BMP4 gene on chromosome 14q22.2.
Identifier: DOID:0111805
Synonyms: Anophthalmia, Clinical, With Micrognathia, Malformed Ears, Digital Anomalies, And Abnormal External Genitalia; Bakrania-Ragge syndrome; BMP4-RELATED SYNDROMIC MICROPHTHALMIA; MCOPS6; Microphthalmia And Pituitary Anomalies; microphthalmia with brain and digit anomalies
Parent terms: is a autosomal dominant disease; is a syndromic microphthalmia; is a Urogenital Abnormalities; is a Congenital Limb Deformities; is a Nervous System Malformations
